Organism: Mus musculus
Source: RegNetwork

Targets (113):
- Hmgn2 (high mobility group nucleosomal binding domain 2)
- Zeb2 (zinc finger E-box binding homeobox 2)
- Foxp1 (forkhead box P1)
- Rbm5 (RNA binding motif protein 5)
- Cadm3 (cell adhesion molecule 3)
- Itsn2 (intersectin 2)
- Fxr2 (FMR1 autosomal homolog 2)
- Cxcr4 (C-X-C motif chemokine receptor 4)
- Actc1 (actin, alpha, cardiac muscle 1)
- Ctnnd2 (catenin delta 2)
- Nampt (nicotinamide phosphoribosyltransferase)
- Med13 (mediator complex subunit 13)
- Abcc5 (ATP-binding cassette, sub-family C member 5)
- Neurod6 (neurogenic differentiation 6)
- Selenot (selenoprotein T)
- Lrp6 (low density lipoprotein receptor-related protein 6)
- Tbl1xr1 (Tbl1x/y related 1)
- Pde9a (phosphodiesterase 9A)
- Ncapd3 (non-SMC condensin II complex, subunit D3)
- Snx2 (sorting nexin 2)
- Gpm6b (glycoprotein m6b)
- Nell2 (NEL-like 2)
- Hmgb2 (high mobility group box 2)
- Taf6 (TATA-box binding protein associated factor 6)
- Kdm7a (lysine (K)-specific demethylase 7A)
- Wac (WW domain containing adaptor with coiled-coil)
- Unk (unkempt family zinc finger)
- Cldn7 (claudin 7)
- Nfkb2 (nuclear factor of kappa light polypeptide gene enhancer in B cells 2, p49/p100)
- Grb7 (growth factor receptor bound protein 7)
- Ptprc (protein tyrosine phosphatase receptor type C)
- Zfp148 (zinc finger protein 148)
- Esrra (estrogen related receptor, alpha)
- Rap1b (RAS related protein 1b)
- Otub1 (OTU domain, ubiquitin aldehyde binding 1)
- Wdfy3 (WD repeat and FYVE domain containing 3)
- Ppp1r8 (protein phosphatase 1, regulatory subunit 8)
- Srsf11 (serine and arginine-rich splicing factor 11)
- Ppp1ca (protein phosphatase 1 catalytic subunit alpha)
- Ncoa1 (nuclear receptor coactivator 1)
- Dennd4a (DENN domain containing 4A)
- Leo1 (Leo1, Paf1/RNA polymerase II complex component)
- Ippk (inositol 1,3,4,5,6-pentakisphosphate 2-kinase)
- Golga5 (golgin A5)
- Rad17 (RAD17 checkpoint clamp loader component)
- Fat1 (FAT atypical cadherin 1)
- Mmp15 (matrix metallopeptidase 15)
- Pcdh20 (protocadherin 20)
- Egr4 (early growth response 4)
- Rbbp6 (retinoblastoma binding protein 6, ubiquitin ligase)
- Mtmr3 (myotubularin related protein 3)
- Ncoa6 (nuclear receptor coactivator 6)
- Mast1 (microtubule associated serine/threonine kinase 1)
- Irx5 (Iroquois homeobox 5)
- Sox2 (SRY (sex determining region Y)-box 2)
- Golm2 (golgi membrane protein 2)
- Tshz3 (teashirt zinc finger family member 3)
- Arhgef17 (Rho guanine nucleotide exchange factor 17)
- Sh2d3c (SH2 domain containing 3C)
- Nr1d1 (nuclear receptor subfamily 1, group D, member 1)
- Hs3st1 (heparan sulfate (glucosamine) 3-O-sulfotransferase 1)
- Eif2ak3 (eukaryotic translation initiation factor 2 alpha kinase 3)
- Ank1 (ankyrin 1, erythroid)
- Adgrb3 (adhesion G protein-coupled receptor B3)
- Fign (fidgetin)
- Bcl11b (B cell leukemia/lymphoma 11B)
- Lrrtm3 (leucine rich repeat transmembrane neuronal 3)
- Tubb4b (tubulin, beta 4B class IVB)
- Tbx2 (T-box 2)
- Lin7b (lin-7 homolog B, crumbs cell polarity complex component)
- Ino80d (INO80 complex subunit D)
- Foxo6 (forkhead box O6)
- Cdc14a (CDC14 cell division cycle 14A)
- Pfn2 (profilin 2)
- Gabra2 (gamma-aminobutyric acid type A receptor subunit alpha 2)
- Rasgrp2 (RAS, guanyl releasing protein 2)
- Snrpd1 (small nuclear ribonucleoprotein D1)
- E2f4 (E2F transcription factor 4)
- Lmo1 (LIM domain only 1)
- Cab39 (calcium binding protein 39)
- Crispld1 (cysteine-rich secretory protein LCCL domain containing 1)
- Snx25 (sorting nexin 25)
- Egr2 (early growth response 2)
- Shh (sonic hedgehog signaling molecule)
- Lrp5 (low density lipoprotein receptor-related protein 5)
- Sp5 (trans-acting transcription factor 5)
- Usp21 (ubiquitin specific peptidase 21)
- Wwp1 (WW domain containing E3 ubiquitin protein ligase 1)
- Epc1 (enhancer of polycomb homolog 1)
- Abhd8 (abhydrolase domain containing 8)
- Dhx30 (DExH-box helicase 30)
- Pdzrn3 (PDZ domain containing RING finger 3)
- Slc35f3 (solute carrier family 35, member F3)
- Dcbld1 (discoidin, CUB and LCCL domain containing 1)
- Pcbp4 (poly(rC) binding protein 4)
- Pip4p1 (phosphatidylinositol-4,5-bisphosphate 4-phosphatase 1)
- Pik3ca (phosphatidylinositol-4,5-bisphosphate 3-kinase catalytic subunit alpha)
- Zfr (zinc finger RNA binding protein)
- Pdhx (pyruvate dehydrogenase complex, component X)
- Mtrex (Mtr4 exosome RNA helicase)
- Gpc4 (glypican 4)
- Srrm2 (serine/arginine repetitive matrix 2)
- Slc30a4 (solute carrier family 30 (zinc transporter), member 4)
- Jmjd1c (jumonji domain containing 1C)
- Neurl4 (neuralized E3 ubiquitin protein ligase 4)
- Lhx2 (LIM homeobox protein 2)
- Tsc22d2 (TSC22 domain family, member 2)
- Ckap5 (cytoskeleton associated protein 5)
- Cnot6l (CCR4-NOT transcription complex, subunit 6-like)
- Gjc1 (gap junction protein, gamma 1)
- Cnksr2 (connector enhancer of kinase suppressor of Ras 2)
- Smarcd2 (SWI/SNF related BAF chromatin remodeling complex subunit D2)
- Kat5 (K(lysine) acetyltransferase 5)

Regulator: mmu-let-7g-3p
